Organism: Caenorhabditis elegans
Source: WormBase phenotype annotations

Genes whose perturbation gives this phenotype (2):
- syd-9 (Zinc finger protein syd-9): (allele) WBPaper00027711
- rab-3 (Ras-related protein Rab-3): (allele) WBPaper00027711

Phenotype: weak pumping
The contraction and relaxation movements of the pharyngeal muscle that mediate feeding is not as robust as compared to control animals.
Identifier: WBPhenotype:0001308
Parent terms: is a pharyngeal pumping variant
